# MHC class I protein complex binding

Organism: Danio rerio
Source: Gene Ontology annotations
Aspect: molecular function
Evidence codes: IBA biological aspect of ancestor

Binding to a class I major histocompatibility complex.

Genes annotated directly (1):
- tapbpl (TAP binding protein like): enables, IBA

Identifier: GO:0023024
Parent terms: is a MHC protein complex binding
